# integrin complex

Organism: Sus scrofa
Source: Gene Ontology annotations
Aspect: cellular component
Evidence codes: IBA biological aspect of ancestor; IEA electronic annotation

A protein complex that is composed of one alpha subunit and one beta subunit, both of which are members of the integrin superfamily of cell adhesion receptors; the complex spans the plasma membrane and binds to extracellular matrix ligands, cell-surface ligands, and soluble ligands.

Genes annotated directly: part of, IEA; IBA (6):
ITGAE, ITGA7, ITGA8, ITGAD, ITGB4, ITGA3

Genes annotated directly: part of, IEA (14):
- ITGA2B (integrin subunit alpha 2b)
- ITGA10 (integrin subunit alpha 10)
- ITGAM (integrin subunit alpha M)
- ITGA4 (integrin subunit alpha 4)
- A0A287B1P1
- ITGAL (integrin subunit alpha L)
- ITGA6 (integrin subunit alpha 6)
- ITGA9 (integrin subunit alpha 9)
- ITGA1 (integrin subunit alpha 1)
- ITGB3 (integrin subunit beta 3)
- ITGA2 (integrin subunit alpha 2)
- ITGA11 (integrin subunit alpha 11)
- ITGA5 (integrin subunit alpha 5)
- ITGAV (integrin subunit alpha V)

Genes annotated directly: part of, IBA (5):
- ITGB1 (integrin subunit beta 1)
- ITGB2 (integrin subunit beta 2)
- ITGB5 (integrin subunit beta 5)
- ITGB7 (integrin subunit beta 7)
- ITGBL1 (integrin subunit beta like 1)

Further genes annotated to more specific terms (3):
EMILIN1 ITGB6 ITGB8

Identifier: GO:0008305
Parent terms: is a protein complex involved in cell adhesion; is a plasma membrane signaling receptor complex
Child terms with annotated genes: integrin alpha1-beta1 complex (2); integrin alpha2-beta1 complex (2); integrin alpha3-beta1 complex (2); integrin alpha4-beta1 complex (2); integrin alpha5-beta1 complex (2); integrin alpha6-beta1 complex (1); integrin alpha7-beta1 complex (1); integrin alpha9-beta1 complex (1); integrin alpha10-beta1 complex (2); integrin alpha11-beta1 complex (2); integrin alphav-beta1 complex (2); integrin alphav-beta3 complex (2); integrin alphav-beta5 complex (2); integrin alphav-beta6 complex (2); integrin alphav-beta8 complex (2); integrin alphaL-beta2 complex (2); integrin alphaM-beta2 complex (1); integrin alphaX-beta2 complex (1); integrin alphaD-beta2 complex (2); integrin alphaE-beta7 complex (1); integrin alphaIIb-beta3 complex (2)
